Organism: Mus musculus
Source: Alliance of Genome Resources curated wild-type expression
Aspect: anatomical structure

Genes expressed here (6):
- Ccn2 (cellular communication network factor 2): (TS23, RNA in situ) PMID:27734361; (TS24, RNA in situ) PMID:15981023; 2 more
- Col10a1 (collagen, type X, alpha 1): (TS27, RNA in situ) PMID:15981023; (TS23, RNA in situ) PMID:10449432; 2 more
- Frem1 (Fras1 related extracellular matrix protein 1): (TS24, RNA in situ) PMID:17240369
- Msx1 (msh homeobox 1): (TS25, RNA in situ) PMID:1353971
- Tnc (tenascin C): (TS27, immunohistochemistry) PMID:34504132
- Ucma (upper zone of growth plate and cartilage matrix associated): (TS27, immunohistochemistry) PMID:18156182

Further genes annotated to more specific terms (191):
Esr1 E330013P04Rik Podn Col27a1 Fsd2 Bmp3 Tcf7l2 Plec Mycl Runx3 Fry Plcg2 Mir770 Tmem50b Stat3 Egfr Plekhb1 Gdf5 Pamr1 Brpf3 Scrg1 Gale Rimklb Slc27a1 Enpp2
Gm5648 Cspg4 Itgb8 Sox4 Tox Phf14 Hes1 Mir350 Hoxc12 Stc1 Mir434 Scx Foxf2 Mia Ncmap Chad Sorbs2 Hand2 Grin2a Grin3a Slc29a1 Emx2 Klf2 Ptch1 Hoxc13
Trps1 Slc7a3 Tcam1 Smoc1 Epha2 Supt16 Foxq1 Emp3 Hsd17b4 Flnb Tgif2 Cebpz Cthrc1 Disp1 Creb5 Cmtm5 Epb41l1 Fgfrl1 Runx1 Col19a1 Zc3h18 Cenps Jdp2 Zc3h7a Asb4
Foxc2 Pcsk6 Ism1 H2-T22 Slc35e3 Caly Kcnmb1 Copb1 Bcl9l Abtb2 Esx1 Aqp1 Daam2 Cdkl4 Robo1 Chrd Cit Papss2 Col9a1 Lmbrd2 Hoxa13 Irx1 Fat3 Pdzrn4 Sult1c2
Gli1 Tagln2 Camkv Prrx1 Ihh Mir140 Bmp7 Mir292 Peli2 Hoxd13 Mir34b Matn3 Chrdl1 Fibin Lars1 Jun Bmp5 Clca3a1 Frzb Slc44a1 Runx2 Serpine2 Ndrg2 Osr1 Scn5a
Kcnmb4 Mn1 Zeb2 Prickle1 Bmp6 Tut7 Nexmif Por Fkbp9 Haus4 Zfp469 Stard3nl Hmga2 Fbln2 Tle2 Marchf2 Fmod Itpr3 Erg Nog Mir485 Efnb1 Wwp2 Fzd9 Gli3
Btbd3 Hs6st2 Pcdh11x Dip2a Klk7 Serinc5 Zim1 Mapk8ip2 Epha7 Lrrtm1 Synpo Mir455 Cytl1 Clcn2 Ier5l Wscd2 Col2a1 Trmt10c Spmip6 Lpar4 Tnmd Mir300 Dbx2 Corin Slc38a6
Cdh13 Acot6 Pth1r Uhrf1 Mef2c Crispld1 Pou3f3 Col4a6 P4ha3 Eme1 Tmc5 Nans Tgfbi Mettl22 Slc38a2 Foxp2

Structure: phalanx
Identifier: EMAPA:32614
Parent terms: is a limb bone; part of limb digit
Child terms with annotated genes: forelimb phalanx (76); hindlimb phalanx (177); distal phalanx (3)
